uterus development (GO:0060065)
Homo sapiens, miEAA, GO Annotations indirect mature

microRNAs (43):
- hsa-miR-6826-3p
- hsa-miR-8058
- hsa-miR-153-5p
- hsa-miR-3679-3p
- hsa-miR-148a-3p
- hsa-miR-132-3p
- hsa-miR-10b-5p
- hsa-miR-378b
- hsa-miR-142-5p
- hsa-miR-24-3p
- hsa-miR-29b-3p
- hsa-miR-510-3p
- hsa-miR-23b-5p
- hsa-miR-145-5p
- hsa-miR-3690
- hsa-miR-378a-3p
- hsa-miR-199a-5p
- hsa-miR-6832-3p
- hsa-miR-378e
- hsa-miR-3661
- hsa-miR-200a-3p
- hsa-miR-378d
- hsa-miR-21-5p
- hsa-miR-141-3p
- hsa-miR-1-3p
- hsa-miR-27a-3p
- hsa-miR-422a
- hsa-miR-5009-5p
- hsa-miR-631
- hsa-miR-378c
- hsa-miR-92a-3p
- hsa-miR-302c-5p
- hsa-miR-378h
- hsa-miR-4446-5p
- hsa-miR-378f
- hsa-miR-137-3p
- hsa-miR-375-3p
- hsa-miR-193a-3p
- hsa-miR-619-3p
- hsa-miR-335-5p
- hsa-miR-552-5p
- hsa-miR-378i
- hsa-miR-23a-5p
